Set: GTP
Species: Homo sapiens
Database: Enrichr library Metabolomics Workbench Metabolites 2022
Set type: enzymes and proteins linked to a metabolite
Resource: https://www.metabolomicsworkbench.org/

Genes (35):
ADCY10, ADCY2, ADCY3, ADCY4, ADCY5, ADCY6, ADCY7, ADCY8, ADCY9, ENPP1, ENTPD8, FPGT, GCH1, GMPPA, GMPPB, GUCY1A2, GUCY2D, GUCY2F, LIG1, NME1, NME1-NME2, NME2, NME4, NME6, PCK1,
PCK2, PKLR, PKM, RNGTT, SUCLA2, SUCLG1, SUCLG2, UCK1, UCK2, UCKL1
